Organism: Rattus norvegicus
Source: Rat Genome Database disease ontology annotations
Evidence codes: ISO sequence orthology

Genes annotated directly (2):
- Cr2 (complement C3d receptor 2): ISO from ClinVar PMID:16199547 | susceptibility, ISO from OMIM
- Crb2 (crumbs cell polarity complex component 2): ISO from ClinVar PMID:15851977

Disease: common variable immunodeficiency 7
A common variable immunodeficiency that has material basis in compound heterozygous mutation in the CD21 gene (CR2) on chromosome 1q32.
Identifier: DOID:0081150
Synonyms: CVID7
Parent terms: is a autosomal recessive disease; is a common variable immunodeficiency
